Organism: Homo sapiens
Source: ChEA3, GTEx co-expression library
Content: the 300 genes whose expression follows the factor's most closely across GTEx samples

Co-expressed genes (300):
NAP1L2, SV2A, MAPK9, BEND6, KLC1, SNAP91, RALYL, NAP1L3, ANK2, PWAR6, CALM1, CELF4, SMIM13, DNM3, MAGEE1, GPRASP3, SCN2B, ADD2, RTN1, TSPYL4, REEP2, FRRS1L, DYNC1I1, RIPPLY2, MYT1L,
PREPL, PRKACB, PABPC1L2A, CTXN2, CLIP3, ADGRB3, OPCML, MAPT, SYT3, GDAP1, ATP6V1G2, NDRG3, APBB1, TERF2IP, RGS7, BRINP1, KRT222, SLC12A5, FAM241B, GDI1, ACTL6B, NAPB, GABRG2, INA, AAK1,
GDPD1, LINC00641, GPR158, GRIA4, PABPC1L2B, CACNA1B, MAGEE2, LHFPL4, MOAP1, NMNAT2, SNAP25-AS1, ATP9A, LRRTM2, SCAMP5, CEND1, KIF3A, CNKSR2, MAP7D2, KCNJ9, SYT11, STMN2, ACSL6, CLASP2, ATP2B3, B4GALNT1,
PNMA8A, TTBK1, TMEM59L, GDAP1L1, KCNQ2, GLRB, GABRB2, GPM6A, CDH10, HTR5A, EID2B, FAIM2, CADM2, TAGLN3, KCNIP4, BTBD8, CACNG7, CLVS1, ATP6V0E2, TTC7B, GPR137C, ATP2B2, MICU3, EFR3B, CNTN1,
FAM131B, MYO5A, INPP5F, OLFM3, RNFT2, PAK5, CEP15, MLLT11, PURG, APBA2, KCNA2, GRIA2, SCN3A, NDRG4, SEPTIN3, TCEAL7, STX1B, CDK5R1, SYP, NALCN, TCEAL6, PRNP, DYNLL2, SYNJ1, KIF3C,
TRIM37, TCEAL2, PPP2R5B, CACNB4, FSD1, DNAJC6, SH3GL2, APBA1, STMN3, LINC01963, SMIM18, NTM, HMGCLL1, FAM169A, TMEM240, MAPK8IP2, CAMK2B, LSAMP, SULT4A1, CCDC184, SPOCK2, SVOP, BEX4, CELF5, SAMD14,
KIF5C, GALNT13, ASIC1, MAP1B, BSN, SNAP25, MTMR7, KIAA0319, PRRT1, ELAVL3, SPTBN4, GABRA1, STXBP1, NAP1L5, LRRC4B, RAB39B, FBLL1, GNG3, JAKMIP2, RIMKLA, VAMP2, CDIP1, ATP6V0A1, SYNGR3, IQSEC3,
BRSK1, AMIGO1, CHRNB2, NYAP1, SLC4A10, KCTD8, GNAO1, DLG4, ATP1A3, HTR5A-AS1, CACNG2, APC2, RAB3A, C14orf132, ASIC2, PPP1R3F, NKIRAS1, NOL4, B4GAT1, RIT2, DPP6, RPS6KL1, PDZD4, TSPAN7, LRRTM3,
NECAP1, PIANP, KIF1A, SLC7A14, CPT1C, TCEAL5, KLC2, SEZ6L, GPR162, SCRN1, ATCAY, DNM1L, RIMS1, AMER3, AP3B2, CRMP1, ARHGEF9, ARL3, SALL2, LGI1, TRIM46, LZTS3, FBXO44, CORO2B, GRIN1,
WDR7, FAM171A2, CDH18, CA10, NDST3, AMPH, ARHGAP44, MPP2, KIAA0408, CASKIN1, CLVS2, PPM1H, TRIM9, OTUD6B-AS1, JPH4, GPRASP2, DNM1, FAM168A, CA11, PHYHIP, RHBDL1, GABBR1, HPCAL4, NRXN1, PRKCZ,
KCND2, SLC35F3, GPR158-AS1, KCNA1, BMERB1, DLGAP1, SCAMP1, ADCY1, NALF1, SYT4, PODXL2, MAP1A, SRGAP3, DPYSL2, ABI2, MAPRE3, AASDHPPT, ABCG4, TSPYL1, GABRB3, GNB5, RASGRF1, ASTN1, SNCB, ZIM2-AS1,
RAB6B, PDZD7, CPLX1, TRAPPC6B, UNC80, ICA1L, KBTBD6, RUNDC3B, RUNDC3A, CALM2, SGSM1, ADAM22, SYT13, NSF, IGIP, RPH3A, VSTM2B, PSD3, FAM234B, SV2B, ABHD14A, MATR3, DOCK3, CPNE6, LINC01284

Transcription factor: CAMTA1 (calmodulin binding transcription activator 1)
